# Ski complex

Organism: Bos taurus
Source: Gene Ontology annotations
Aspect: cellular component
Evidence codes: IEA electronic annotation; ISS sequence or structural similarity

A protein complex that regulates RNA degradation by the exosome complex. In Saccharomyces the complex has a heterotetrameric stoichiometry consisting of one copy each of Ski2p and Ski3 and two copies of Ski8p.

Genes annotated directly (2):
- SKIC3 (SKI3 subunit of superkiller complex): part of, IEA
- SKIC8 (SKI8 subunit of superkiller complex): part of, ISS

Identifier: GO:0055087
Parent terms: is a protein-containing complex; part of cytoplasm
